Organism: Rattus norvegicus
Source: miEAA, GO Annotations indirect mature

microRNAs (8):
rno-miR-16-5p, rno-miR-223-3p, rno-miR-133a-3p, rno-miR-181d-3p, rno-let-7a-5p, rno-miR-1-3p, rno-miR-92a-3p, rno-miR-187-3p

microRNA set: potassium ion transmembrane transport (GO:0071805)
